Organism: Xenopus tropicalis
Source: Alliance of Genome Resources disease annotations
Evidence codes: IEA electronic annotation

Associated genes (19):
- adrb1 (adrenoceptor beta 1): implicated via orthology, IEA based on ADRB1 (Hsa)
- apcs.2 (amyloid P component, serum, gene 2): marker via orthology, IEA based on CRP (Hsa)
- apcs.3 (amyloid P component, serum gene 1): marker via orthology, IEA based on CRP (Hsa)
- apoe (apolipoprotein E): implicated via orthology, IEA based on APOE (Hsa)
- bdnf (brain-derived neurotrophic factor): marker via orthology, IEA based on BDNF (Hsa)
- cav1 (caveolin 1): implicated via orthology, IEA based on CAV1 (Hsa)
- cav2 (caveolin 2): implicated via orthology, IEA based on CAV2 (Hsa)
- crp.1 (C-reactive protein, pentraxin-related, gene 1): marker via orthology, IEA based on CRP (Hsa)
- crp.2 (C-reactive protein, pentraxin-related, gene 2): marker via orthology, IEA based on CRP (Hsa)
- edn1 (endothelin 1): marker via orthology, IEA based on EDN1 (Hsa)
- hspd1 (heat shock protein family D (Hsp60) member 1): implicated via orthology, IEA based on Hspd1 (Rno)
- myoc (myocilin, trabecular meshwork inducible glucocorticoid response): implicated via orthology, IEA based on MYOC (Hsa)
- optn (optineurin): implicated via orthology, IEA based on OPTN (Hsa); IEA based on Optn (Mmu)
- slc1a1 (solute carrier family 1 (neuronal/epithelial high affinity glutamate transporter, system Xag), member 1): implicated via orthology, IEA based on Slc1a1 (Mmu)
- slc1a3 (solute carrier family 1 member 3): implicated via orthology, IEA based on Slc1a3 (Mmu)
- sod1 (superoxide dismutase 1): implicated via orthology, IEA based on Sod1 (Mmu) | marker via orthology, IEA based on SOD1 (Hsa)
- tbk1 (TANK binding kinase 1): implicated via orthology, IEA based on TBK1 (Hsa)
- tnf (tumor necrosis factor): implicated via orthology, IEA based on TNF (Hsa)
- tp53 (tumor protein p53): implicated via orthology, IEA based on TP53 (Hsa)

Disease: low tension glaucoma
An open-angle glaucoma characterized by increased intrinsic resistance to aqueous outflow without known secondary causes, an anatomically narrow anterior chamber angle, or elevated intraocular pressure compared to the average population. Normal tension glaucoma has symptom progressive decreased vision and progressive loss of peripheral vision.
Identifier: DOID:13544
Synonyms: low tension glaucomas
Parent terms: is a open-angle glaucoma; is a optic nerve disease
